# stricture

Organism: Homo sapiens
Source: Harmonizome dataset GeneRIF Biological Term Annotations
Set type: biological term
Association: gene-biological term associations from literature-supported statements describing functions of genes
Measurement: association by literature curation

Genes (9):
- CRP (C-reactive protein)
- IGFBP3 (insulin like growth factor binding protein 3)
- IGFBP5 (insulin like growth factor binding protein 5)
- MMP3 (matrix metallopeptidase 3)
- MSH2 (mutS homolog 2)
- S100A4 (S100 calcium binding protein A4)
- TGFB1 (transforming growth factor beta 1)
- TIMP1 (TIMP metallopeptidase inhibitor 1)
- TNF (tumor necrosis factor)
